# ZNF197 (zinc finger protein 197)

Organism: Homo sapiens
Source: ChIP-Atlas target genes
Method: ChIP-seq peaks within 1 kb of the transcription start site, averaged over public experiments; at most 1,000 genes are listed

Genes ranked by mean peak score (1000):
UBE3C, NPAS4, MTRNR2L2, MTRNR2L8, HTR5A, ZNF595, NDUFAB1, RGPD2, RGPD1, LEMD2, MED15, SUMO3, MPND, CYB5R4, UFD1, CDC45, USP31, FEM1A, AP2S1, CHMP4B, MMACHC, CCDC163, MYCL, CCDC124, PAFAH2,
PANK4, BOD1, TSLIG1, RBBP4, IFRD2, CALCOCO1, PRKCSH, ODAD3, P4HB, PRCC, METTL3, UCKL1, AHCYL2, CXXC1, SLX4IP, TOR1A, C1orf159, ST3GAL2, SUMO2, MTRNR2L9, ADGRB3, GTF2H4, DDX23, C17orf58, OPLAH,
SMARCA4, CDK5RAP2, IQSEC3, ZSCAN31, GSPT1, TSNAXIP1, RANBP10, ARID4A, SH3GL1, C1orf174, TCEA2, FBXL19, ANKS6, CRTC2, NUDCD1, CLPB, PPP5D1P, CALM3, DAZAP1, ZNF444, DYNC2I2, ZBTB14, ING3, PHB1, STRIP1,
LZTR1, TRMT2A, RANBP1, HIKESHI, SZRD1, ZNF484, DYNC1I2, TPGS1, HM13, USF2, PLEKHF2, XKR7, AP2A2, PPP1R12B, KDM7A, PHF12, KAT7, CALR3, C19orf44, RALGDS, NUP214, FASTKD1, RALBP1, RAB29, ZFP37,
INTS9, HMBOX1, ZNF350, RNF130, SCAF1, CLSTN1, PTBP1, TMTC3, CEP290, RABGAP1L, HPCA, PRR14, TBC1D17, AKT1S1, PPIL2, RIC8B, AHCTF1, SLC4A2, ZNF585A, NOP53, YPEL1, DGCR8, CCDC146, CCDC174, TTC13,
PRAME, FCHSD2, CDK5, C19orf53, CABIN1, BMAL1, TSSC4, SCNM1, NUDT13, LYSMD1, GFUS, PTP4A3, WDPCP, MDH1, LARS1, OTUD7A, IFTAP, UNK, NTAN1, GPANK1, CSNK2B, PGP, CPLX2, SNX12, TOP3B,
GFER, SEC24C, BANP, TSC2, SCYL3, NTHL1, TTC33, UBE2L3, PHF13, PPP1R12C, ZFYVE28, CFAP99, CTBP1, TFEB, GRHL1, SCG3, ALG6, ZNF649, PEMT, MICOS13, MARCHF2, HSD11B1L, GNB1, RPP40, ORMDL3,
MIER1, SCAMP5, BABAM1, CCDC88A, TMEM59, RPIA, DFFA, MEF2C, DOLPP1, STAU2, ABCF2, BTRC, INVS, ERP44, TOR1AIP1, NPEPPS, IPO13, NAGLU, PI16, L1CAM, RTEL1, DEDD, PRPSAP1, SMURF1, SLMAP,
ZNF74, MOB1B, SIRT2, NFKBIB, ZNF225, SMIM13, VPS50, MRPL24, HEPACAM2, CRADD, SLK, FBXO48, B3GALNT2, APLF, PPFIA4, TIMM21, FBXO15, DARS2, CENPL, TM9SF4, TMEM43, CHCHD4, ZNF688, PNKD, AAMP,
NFE2, VCPIP1, TFPT, PRPF31, GHITM, C8orf44-SGK3, WBP2, SRSF6, ATP13A1, SYT3, PHF21A, XPO6, GLRA1, DSTYK, ZNF140, NR1H3, ACP2, SLFN14, CAPN15, SKIL, PSMB5, IL1R1, USP35, SH3BP5L, MRPL40,
KCTD21, HIRA, CHD7, UBE2E3, WDR74, ZNF32, TCERG1, SOX6, SLC35B4, PPRC1, C11orf58, PRKCA, SCAMP4, MRPS15, ADAT3, UQCRH, LRRC41, SCRIB, TM2D2, ADAM9, ST7, ELOC, RPGRIP1L, FTO, TMEM160,
FLYWCH1, IGF1R, CCDC90B, NEUROD4, NELFA, KNSTRN, RBBP5, GATB, TNFAIP1, IFT20, ZNF614, RAB7A, FASN, FAM222A, THRAP3, NUP205, SYMPK, KIF15, KIAA1143, FOXA3, CFAP206, TMEM101, COX7C, KBTBD6, PSMD11,
TPBGL, CELSR3, WNK1, TMEM69, GPBP1L1, VARS1, COXFA4, GSK3A, RABAC1, NAPEPLD, ZSWIM9, LIG1, SNAP29, PI4KA, CLPX, UBAC1, TBX6, FBXO38, GALM, SMARCB1, CHCHD3, BARHL1, ZNF300, CHD4, SCRT1,
AURKAIP1, TMEM115, DAXX, UBR2, CLEC16A, NSD2, NSD1, FBXO46, BUB3, SYP, BLOC1S4, STAU1, AMMECR1, TMEM181, NOP14, GRK4, PA2G4, RIN3, MEN1, C21orf58, SUGP1, SRSF4, NMT1, MAU2, DCAKD,
MRFAP1, ZFYVE1, ADCYAP1, ZNF749, ZNF615, WDR87, SIPA1L3, IFRD1, NUF2, STK25, JOSD2, CNOT1, SF3A3, BIRC5, AP2M1, PRKCE, AKIRIN2, PPM1E, SRRM3, SMPD3, PEX26, ZGPAT, DNAJB2, ATP5PO, ARFRP1,
VRK1, ATXN7L2, TYW2, SYNGR1, BRD3, UBQLN4, LAMTOR2, TRAPPC3, MRPL45, MAN2A2, ZW10, PES1, FGGY, TMEM245, PXN, DESI2, CNPY2, PTBP3, IFT140, CRAMP1, ZNF56P, DNM1, CIZ1, RANGAP1, DMAP1,
ZDHHC14, PGM2L1, LETM1, HES3, MAX, ITPR1, KBTBD7, ZMAT5, UQCR10, APBB1, GAB2, FYCO1, ARHGAP39, MTRNR2L10, FAM193A, NOS3, MTOR, FAM168B, ZCCHC8, SEC11C, PACS2, MYO1D, BRF1, HTRA2, ATP5MF-PTCD1,
ATP5MF, UBE2Q1, TSNAX, ATG9A, ANKZF1, TAL1, THYN1, NPRL2, CYB561D2, ACAD8, EPHA10, METTL26, GPAT4, ZFYVE19, LUC7L, DNAJC17, SNAP25, MAZ, ECH1, ZNF337, ZNF189, USP48, MRPL50, CRKL, ZC3H11A,
HACD2, CTU1, MED23, CWC22, YTHDF2, UTP11, PATZ1, RPL23A, LCOR, ATXN7L3, ZNF318, RPL18A, NCLN, IZUMO1, SPINK4, SNX17, EIF2B4, TMED1, MLLT10, SUFU, ACTR1A, UBXN2A, ZNF268, SSBP1, OXSR1,
FAM168A, C1orf74, ACTN4, RAD23A, DHX40, BROX, AIDA, ZNF84, LUC7L2, FMC1-LUC7L2, FMC1, RBM14-RBM4, RBM14, RHOT2, PHLPP1, INO80B, BICD2, SIRT4, EFTUD2, DNAAF19, TOMM40L, RBSN, BNIP3L, SNRPE, UBE2E2,
SYT5, PREPL, KMT2B, KHDC4, CAMKMT, MARS1, CACNG3, ARHGAP9, ZNF223, PPOX, WWP1, SETMAR, PTCD3, POLR1A, ZNF224, TRAF7, CAMKK2, UBE2Q2, SNAPC3, LIN37, GBA1, DHDDS, CCAR2, VKORC1, CSRNP2,
RBL1, FAM185A, TMEM222, CCZ1B, BUB1B, STAM2, IPO8, VPS35L, RAB1A, PTK2, HBP1, FIS1, NR3C1, MCUR1, CEP128, WDR46, PTPRN2, PFDN6, RRM1, TPH2, BTBD9, AP3B2, IMPACT, VPS29, RAD9B,
MAPK1, ACVR1B, ZNF436, HP1BP3, DIP2A, ZNF235, SPATC1L, SDF4, MAPT, B3GALT6, BLOC1S5, ZCCHC7, DNAJC11, BAG6, TRUB2, SMARCAL1, SFXN1, COQ4, C19orf81, SUZ12, SDE2, ZNF169, WASHC2C, THAP7, SHLD2,
LMNB2, GTF2I, GLUD1, ADSS2, VGF, NMNAT1, LZIC, LTA4H, CYREN, SFSWAP, PSMD8, FBXW11, COMMD9, UQCC4, ZNF451, UBXN4, H4C3, GNB4, DCK, ATL3, VIPAS39, GPKOW, AHSA1, KIAA1586, TMEM167B,
SPG11, SFT2D2, PPM1F, N4BP2L2, HERC1, CTF1, IFT70A, ZC3HC1, PNISR, MED25, SLX9, ADO, TADA2A, SNX16, CCAR1, ACACA, ZNF37A, RPS27, LARP4B, ZNF417, SYN1, SLC24A1, RUNDC3A, INTS14, ZNF524,
SLC39A3, FIZ1, SRSF3, REXO2, USF1, PPP6C, RPL13A, PXT1, KLHL12, KCTD20, CAND1, GP1BB, CASC3, MGRN1, LPIN2, INPP5B, TMEM242, RPS26, MST1, KANSL3, WDR1, THAP4, SCAMP3, GPR137, CCP110,
ATG4B, ZNF226, ZC3H7A, TMCC2, ILF3, DNM1L, CEP350, BAX, TARBP1, TOMM40, EIF1B, ZNF165, MAD2L1BP, GTPBP2, DDX49, COPE, ZNF341, CIC, PPP1R13L, MRPL16, NDUFS2, MKRN3, ASB6, SDHAF3, NAA38,
CYB5D1, CBX7, ABCA3, SGPL1, RACGAP1, DHX8, ZNF554, ZNF221, ZNF180, ANAPC5, ZNF391, PAK1IP1, CHFR, C6orf52, TBL1X, RAB6A, AKR1E2, STARD10, SNX19, KLHL20, GDAP1, SEPTIN7, RUFY1, HIC2, EFNA3,
OR8G2P, LARP1, SIAH1, PDE4A, TXNDC15, SUPV3L1, SLC33A1, DNAJB12, ATP5F1D, ZSCAN22, MUS81, SMIM30, RBM28, POLR2J3, ZNF420, NDUFS7, NDUFB7, LASP1, KRR1, GYPB, ZSWIM8, ZNF277, LARS2, EIF3F, DOCK4,
UTP3, HSPA13, ZNF26, STK40, RETSAT, CACTIN, SLC39A13, RPS7, EXOG, SNAP47, NFASC, JMJD4, DNAJC28, DUS3L, ZNF408, XAB2, RPS6KB2, RAB30, KDM1A, IMP4, CPQ, VMA22, ARHGAP1, THUMPD2, PPP2R3B,
AHCY, SASS6, PRMT3, NCOA5, MAN2C1, SLC27A4, DPP8, CDK11A, WRNIP1, TP53BP2, SLC35E2A, OAZ1, EIF2D, BCL2L1, ZNF331, MLH1, GOSR2, EPM2AIP1, CBLL1, ALG14, ADPRS, STAT5B, SRD5A1, SLC38A9, METTL8,
MAP3K2, DCAF17, ANKRD12, ACTL6B, ZNF776, SEC13, PHF19, IKZF2, C2orf42, ATP5MC2, TMED10, RTL10, PPP6R1, PODXL2, HMBS, GNB1L, UBL7, SLC45A4, DYNC1LI2, VPS13D, SST, SAMD9L, ZBTB45, MAMSTR, IPPK,
TBL3, S100A8, SHLD1, SDCCAG8, LSM10, HMX3, CHIC2, CEP170, UBAP2L, FRG1, LTAP1, GPT2, FOXJ3, TCP11L1, SNX10, SF3B6, FAM228B, DYNLT4, SLC38A7, PNPLA6, BTBD19, TRIM33, NPPB, NCDN, KIAA0319L,
SKIC2, PDS5A, NELFE, FZD3, CENPS-CORT, CENPS, SRRT, EIF4H, CUTC, COX15, ATP6V1B2, SPNS1, P2RX6, NDUFS3, KBTBD4, GALK2, COPS2, TSR3, TMEM208, PPP1R37, NME7, FBXL9P, GNPTG, CARD8, BLZF1,
ZMPSTE24, RNF121, NELFCD, MAF1, LOC100133315, CNOT4, UQCC1, OSCAR, NME1-NME2, NME1, NDUFA3, LRRC20, ZNF862, ZNF76, WDTC1, TIMM13, BMS1, MRPL52, EXOSC2, EXOC4, ZNF821, PARK7, ZNF527, PDAP1, GTF2H2C_2,
ERMAP, DHRS13, CSDE1, CPEB4, BUD31, WASF1, TMEM150A, SRP19, PRKAB2, COX20, CHD1L, CDC40, ZBTB40, TMEM127, RPS3, RIPOR3, PSMC5, PLSCR2, NOL8, FTSJ3, CSTF1, CIAO1, CENPP, AURKA, AARS2,
ZFP91, VEZT, THAP12, NELFB, NBN, LPXN, HSPA9, GVQW3, FGD6, C7orf25, ABHD16A, IFT56, CPEB2, CFAP107, MEA1, KLHDC3, GPR108, CBLN1, BSG, SLC25A19, FZD1, CMIP, CIAO2A, UPF1, TARDBP,
SLC39A9, RPA2, POLR2J, PKNOX1, PAIP2, OGDHL, ERH, COA3, CNTD1, NUP153, MYL5, DERL1, ATP5ME, ZNF25, SEL1L, PUM3, SNIP1, ALG10, ZCCHC4, UFSP2, TRPM7, SRFBP1, S100Z, PKN1, KNL1,
CDCA8, AIRIM, ZNF212, SDF2L1, RBM45, PEX3, MRPL33, COX7A2, ADAT2, ZNF570, ZNF569, ZFP1, YIPF2, TIMM29, TACO1, SMUG1, LONRF1, GGPS1, ARID4B, ZNF230, ZFC3H1, THAP2, RC3H2, PLEKHG2, MTF2,
MORF4L1, KDM3A, FTSJ1, CACNG7, ZNF473, VRK3, SAP30, RPLP2, QTRT2, NFKBIL1, KLHL18, KIF9, CCDC191, ATP6V1G2, RAB5C, PSMD3, NFXL1, FCSK, ELP6, CDK11B, ZNF529, SLC25A12, MTMR9, LTN1, UBA52
